GO term: apoptotic process involved in endocardial cushion morphogenesis
Species: Rattus norvegicus
Database: Gene Ontology annotations
Description: Any apoptotic process that contributes to the shaping of an endocardial cushion. The endocardial cushion is a specialized region of mesenchymal cells that will give rise to the heart septa and valves.
Identifier: GO:0003277
Parent terms: is a apoptotic process involved in heart morphogenesis; part of endocardial cushion morphogenesis
Aspect: biological process
Evidence codes: ISO sequence orthology

Shown not to apply (1):
- Bmp4 (bone morphogenetic protein 4): involved in, ISO
